Transcription factor: SP5 (Sp5 transcription factor)
Species: Homo sapiens
Database: ChEA3 tissue library, adipose
Content: genes co-expressed with the factor in samples of this tissue

Co-expressed genes (300):
GSN, TSPAN7, CLDN5, RNF44, ADAMTS10, DLL1, GALNT18, LRRC4B, CCL15-CCL14, CCN5, NTN1, ACE, RASL12, LTBP4, JUP, LRRC10B, SCNN1B, CRIP3, TRIM3, NPNT, IQSEC2, YPEL3, BCAM, TPPP3, LGI4,
EHD4, AGER, EFHD1, PHF1, OLFM1, SRSF2, NRARP, RASIP1, HSPA1A, BMP4, RENBP, CBX7, RRAD, WNT10B, LYL1, GDF10, CRTC2, HSF4, RERGL, TPSB2, WNT11, ARRDC2, TNFRSF14, MAFB, GNAI2,
CTBP2P7, TNFSF12, CTSF, PRX, GRK2, ENTREP1, VWFP1, JAG2, ASCL2, CPLX1, HDAC5, NPEPL1, AVPR2, ABTB1, HAPLN2, LHX6, CFD, MYO7A, STARD3, SEPTIN4, MBD6, PDGFB, CP, FCGRT, ITGB4,
EMID1, NUTF2P6, SH2D3C, EXOC3L4, RP5-934G17.6, SH3GLB2, HLA-F, SOD3, DNAI2, PLVAP, RP13-88F20.1, CILP, RP11-344L21.1, HSPE1P9, AC008265.2, RGL2, ISM1, CTDSP1, RP11-18B16.1, MATN4, PTP4A3, ARAP3, SUN2, FAM193B, CTD-2347I17.1,
SF1, GSTM5, DAB2IP, TINAGL1, SEMA3B, SKA2P1, PRELP, SCARF1, H3-3B, CHTF8P1, GATA2, RP11-253I19.4, UBE2WP1, RP5-972B16.2, INHBB, IMPDH1P11, AC021021.1, GIGYF1, MUSTN1, AC111200.7, PLD2, FBXW4, CASP12, GRK5, ZFP36L2,
CNBP, GJA4, GSTA7P, TMOD1, NKX2-1, TBC1D17, RP11-42O15.2, RP11-129H15.4, MAP3K11, NECAP1P1, RP11-385M4.2, OAZ2, PLEKHA3P1, PTMAP8, SLAIN1, HNRNPMP1, ABCF2P1, PNPLA7, PKN3, ZFYVE9P1, GOLM2P1, IRX1, SPSB3, EEF1DP5, AC017081.2,
PON1, CBFA2T3, IRX4, RP11-471G13.2, KANK3, RP4-580O19.2, RP11-361A23.3, CBX3P5, B3GAT3P1, FASLG, RAMP2, GMCL2, TRIM8, PLN, ST13P18, AHCYP7, GYG1P3, RP4-635E18.9, LAPTM4BP2, ARL2BPP2, CCKAR, CTC-235G5.2, CCM2L, CBX3P4, RP11-172C16.4,
CHRD, PPL, RP1-3E10.2, TXNIP, CTSH, HLA-K, KIF26A, FOXO4, TAF1C, GS1-309P15.4, RP1-319M7.2, CARD10, MYH14, ARHGAP4, AC079112.1, HDC, SEPTIN7P7, GRAP, CCNQP1, RP3-339A18.3, RP11-956A19.1, KLHL13, RGS11, EIF3LP3, RP11-90H3.1,
YWHAQP7, DDX5, PSMC1P3, SEC14L3, RP11-759L5.2, SLC2A8, RP5-854E16.2, VTI1BP3, UNC93B1, SH2B1, ANP32AP1, IGBP1P4, SIGIRR, ARHGAP45, CLK2, RP1-192P9.1, HNRNPM, UNC5A, PFN1P11, CDS1, RAB6C, TBX2, SUMO1P1, MRPL2P1, PKN1,
DHH, RP5-836E8.1, RP13-75G22.1, LENG8, TUBB4BP2, BRWD1P1, HSP90AA5P, RP11-288C17.1, RP11-38G5.3, CYCSP48, KRT18P43, HLA-DRB8, AL138479.3, RP11-51C14.1, FLT1P1, PFN1P1, HNRNPA3, NEIL1, CTD-2200P10.1, MFNG, RP11-666O2.5, CTD-2501O3.2, AC083862.6, AC125238.2, RP1-22N22.1,
TBX4, SFTA3, RPL10L, RP11-267N12.2, BTF3L4P1, RP11-395L14.17, FBXO31, HSP90AB6P, CTC-448F2.3, DDX6P1, CCNQP3, RP11-153M7.1, HMGB1P12, HNRNPKP1, NPM1P52, TMEM238, LILRB5, SP3P, EML3, SUMO2P3, SEMA3F, RP11-334L9.1, IRF5, CDV3P1, RP11-616L12.4,
HNRNPH1P3, PPP1R2P6, ARHGEF1, HOOK2, BIN2P2, SNX6P1, DTX3, RP11-481K9.4, EFNB2, HSPA1L, RP11-804H8.5, RP11-447H19.1, TIE1, MYO15B, CNN2P10, RP11-416L21.2, AC078899.1, USF2, CTNNA1P1, HIP1R, RP11-77P16.1, HSP90B2P, UBBP2, YWHABP1, THAP12P6
